# absorption

Organism: Homo sapiens
Source: Harmonizome dataset GeneRIF Biological Term Annotations
Set type: biological term
Association: gene-biological term associations from literature-supported statements describing functions of genes
Measurement: association by literature curation

Genes (123):
HNF4A, TF, COX17, LEP, SCT, ABCA1, SCNN1A, ACP5, SLC31A1, ABCC3, HLA-B, RBP2, KDM4C, SEC14L2, SLC26A3, SLCO1A2, RGS2, CBLIF, ABCG2, CCK, SLC2A5, SOD1, APOB, FOLH1, CA2,
ABCC2, SLC11A2, SLC22A12, FABP2, HFE, FLOT2, CYP3A4, PCSK9, TRPV6, ADIPOQ, ATOX1, TMPRSS6, SCNN1B, SLCO2B1, OPN1MW, SLC46A1, AKT2, ME1, SLC27A5, COX17P1, SCNN1G, SLC6A14, SLC12A1, LDLR, SLC15A1,
IL2, MTOR, MYB, CELA3B, NPC1L1, SLC19A1, NUMB, NEDD4L, SLC16A7, MYO5B, AQP4, INS, CRP, ASIC1, SLC52A3, SLC26A4, SLC5A1, TNF, ABO, AP1M2, CD36, ACAT2, CETP, CANT1, BBS12,
DGAT1, AFM, ABCB1, TRPM6, SLC2A2, FLOT1, PRSS8, SLC2A9, GPR68, SLC12A2, PDIA3, SLC5A8, HAMP, LCT, SLC9A3, SLC36A1, TLR4, LMO2, OPN1LW, KCNN4, SLC5A12, LEPR, SGK1, CLDN8, SCARB1,
ABCG5, KDM4A, ALKBH2, FGF23, APOA4, HLA-A, PTEN, MOGAT2, KL, LRAT, DAB2, LDLRAP1, CFTR, SLC5A9, SLC40A1, ABCC4, OPN1SW, ABCG8, APOE, SLC16A3, ORM1, FXN, VDR
